Curated Gene Ontology annotations of one organism
Evidence codes: ISS sequence or structural similarity

mitochondrial inner membrane (cellular component, GO:0005743)
- MT-CYB (Cytochrome b): located in, ISS

Organism: Corallus hortulanus enydris
